regulation of axonogenesis
Xenopus tropicalis, Gene Ontology annotations

Any process that modulates the frequency, rate or extent of axonogenesis, the generation of an axon, the long process of a neuron.

Identifier: GO:0050770
Parent terms: is a regulation of neuron projection development; is a regulation of anatomical structure morphogenesis
Regulates: regulates axonogenesis
Child terms with annotated genes: regulation of collateral sprouting (2); negative regulation of axonogenesis (2); positive regulation of axonogenesis (12)
Aspect: biological process
Evidence codes: IBA biological aspect of ancestor

Genes annotated directly: involved in, IBA (6):
- lrrc4c (leucine rich repeat containing 4C)
- pak2 (p21 protein (Cdc42/Rac)-activated kinase 2)
- pak1 (p21 protein (Cdc42/Rac)-activated kinase 1)
- pak3 (p21 protein (Cdc42/Rac)-activated kinase 3)
- arhgap35 (Rho GTPase activating protein 35)
- rufy3 (RUN and FYVE domain containing 3)

Further genes annotated to more specific terms (14):
chodl, dbn1, dbnl, LOC101734770, plxnb1, plxnb2, plxnb3, plxnc1, plxnd1, sema4d, tiam1, ulk1, ulk2, zfyve27
